Compound: 1,5-Diaminopentane
Species: Homo sapiens
Database: DSigDB
Evidence: text mining of abstracts

Genes named with it (4):
- SLC25A21 (solute carrier family 25 member 21): PMID 21819657, 22415272, 22415272, 23316036, 23177980, 20832688
- TGM2 (transglutaminase 2): PMID 21421863, 23594766, 21722634, 21722634, 24732115, 21687692
- AZIN1 (antizyme inhibitor 1): PMID 24816374, 19959396, 19864032, 21192794, 20643493, 21494223
- SHBG (sex hormone binding globulin): PMID 23108222, 21324548, 20643493, 23789395, 23540932, 24979393
